# fatty acid elongation, polyunsaturated fatty acid

Organism: Xenopus laevis
Source: Gene Ontology annotations
Aspect: biological process
Evidence codes: IEA electronic annotation

Elongation of a fatty acid chain into which two or more C-C double bonds have been introduced.

Genes annotated directly: acts upstream of or within, IEA (7):
elovl4.S, elovl2.L, elovl7.S, elovl2.S, elovl7.L, elovl5.S, elovl5.L

Identifier: GO:0034626
Parent terms: is a fatty acid elongation, unsaturated fatty acid
